Brain - Putamen (Basal Ganglia) Female 40-49
Homo sapiens, Enrichr library GTEx Tissues V8 2023

Set type: genes expressed above or below average in a tissue or tissue sample
Resource: https://gtexportal.org/home/

Up-regulated or higher (100):
ACBD7, ADORA2A, AMBN, AMER2, ANO3, AQP4, ASIC1, ASRGL1, ATP1A2, BAALC, BCAN, CABLES1, CACNG4, CDH20, CGB2, CHAT, CLDN6, CORT, CPLX1, CTNND2, CTXN1, CYP46A1, DEFB107B, DLX6, DRD1,
DRD2, EFR3B, ENHO, ENTPD3, ETNPPL, EYA1, FAM171B, FBXL16, FOXE3, GABRA2, GBX2, GNAO1, GNG7, GPC5, GPR85, GPR88, GRM3, HCN2, HEPACAM, HIPK2, HPCA, HRH3, HS3ST5, KCNH4, KCNJ14,
KCTD17, LRRC10B, LRRC3B, LRTM2, MAPK4, MEGF10, METRN, MMD2, MYO10, NGEF, NKAIN4, NOS1, NPY, NR2E1, NRGN, OLFM2, ONECUT2, OPALIN, OR5AN1, PCP4, PDE10A, PDE1B, PHLPP1, PITPNC1, PPIAL4G,
PPP1R1B, PSD2, PTPRZ1, RANBP3L, RASD2, RGS14, RGS20, RGS9, SCN4B, SLC18A3, SLC1A2, SLC1A3, SLC24A2, SLC25A23, SLC39A12, SLC5A7, SLC6A1, SLC6A12, SLCO1C1, SP9, SYNDIG1L, TECTB, TMEFF1, TRIM64C, TRPC3
